# Yolk granule

Organism: Homo sapiens
Source: Enrichr library Jensen COMPARTMENTS
Set type: proteins located in a subcellular compartment
Resource: http://compartments.jensenlab.org/

Genes (32):
ADSL AGFG1 ALB ANXA7 CSNK2B CTSB CTSZ DCTN2 FSHR GNRH2 HHEX HMGA2 HTR2C IDH1 IDH2 LGALS3BP MCOLN1 MON1A NDUFAB1 NLRC4 NR5A1 NT5M PAFAH1B1 PPA1 PTGER1
RGCC SHMT1 SNRPA TCHP UBE2I VWF ZP2
